arginyl-tRNA--protein transferase activity
Gallus gallus, Gene Ontology annotations

Catalysis of the reaction: an N-terminal L-alpha-aminoacyl-[protein] + L-arginyl-tRNA(Arg) = H+ + N-terminal L-arginyl-L-amino acid-[protein] + tRNA(Arg).

Identifier: GO:0004057
Synonyms: arginyl-tRNA protein transferase activity
Parent terms: is a aminoacyltransferase activity; is a catalytic activity, acting on a protein; is a catalytic activity, acting on a tRNA
Aspect: molecular function
Evidence codes: IBA biological aspect of ancestor; IEA electronic annotation

Genes annotated directly (1):
- ATE1 (arginyltransferase 1): enables, IEA; IBA
